# PMC3146975__F3

Organism: Homo sapiens
Source: Harmonizome dataset PFOCR Pathway Figure Associations 2023
Set type: pathway

Coordinate Regulation of mRNA Decay Networks by GU-rich Elements and CELF1 (Pathway Figure Optical Character Recognition, )

Genes (20):
ADRA2A, ATF1, CACNB2, CDC42, CXCR4, FPR2, GALR3, GNAI1, GNAI3, GPRC5B, IKZF1, IKZF4, KCNC2, MPRIP, MT1E, PAK3, PLEC, RGS3, SRGAP3, TP63

Study: PMC3146975
Link: https://pfocr.wikipathways.org/figures/PMC3146975__F3.html
